Organism: Homo sapiens
Source: Enrichr library BioPlex 2017
Set type: proteins that physically interact with the named protein or belong to its complex
Resource: http://bioplex.hms.harvard.edu/

Genes (11):
- FMR1NB (FMR1 neighbor)
- LUC7L (LUC7 like)
- TMEM184A (transmembrane protein 184A)
- CDRT15 (CMT1A duplicated region transcript 15)
- AURKAIP1 (aurora kinase A interacting protein 1)
- CLK3 (CDC like kinase 3)
- DEF8 (differentially expressed in FDCP 8 homolog)
- METTL25 (methyltransferase like 25)
- SEPTIN1 (septin 1)
- BATF3 (basic leucine zipper ATF-like transcription factor 3)
- ZNF707 (zinc finger protein 707)

Set: NRD1
